URB1 (Saccharomyces cerevisiae): relations recorded in curated interaction databases

URB1 interacts with ARG1 (IntAct) [PMID 16429126]; BMS1 (IntAct) [PMID 16429126]; FPR3 (BioGRID) [PMID 15226434]; GAR1 (IntAct/BioGRID) [PMID 11805826, 16429126]; HAS1 (IntAct/BioGRID) [PMID 15226434, 16429126]; KRI1 (BioGRID) [PMID 15226434]; MAK16 (IntAct/BioGRID) [PMID 25877921]; MRT4 (BioGRID) [PMID 15226434]; NHP2 (IntAct/BioGRID) [PMID 11805826, 15226434, 16429126]; NIP7 (IntAct/BioGRID) [PMID 15226434, 16429126]; NOC4 (BioGRID) [PMID 29361028]; NOP2 (IntAct/BioGRID) [PMID 11805826, 15226434, 16429126]; NOP56 (BioGRID) [PMID 15226434]; NOP58 (IntAct/BioGRID) [PMID 15226434, 16429126, 21558325]; PAB1 (BioGRID) [PMID 22836166]; PEX5 (BioGRID) [PMID 24823796]; PRC1 (IntAct) [PMID 16429126]; PWP1 (IntAct) [PMID 16429126]; RPF1 (IntAct) [PMID 16429126]; RPL10 (BioGRID) [PMID 15226434]; RPL23A (IntAct) [PMID 16429126]; RPL27A (IntAct/BioGRID) [PMID 15226434, 16429126]; RPL28 (BioGRID) [PMID 15226434]; RPL3 (BioGRID) [PMID 15226434]; RPL30 (BioGRID) [PMID 15226434].
URB1 interacts with RPL32 (BioGRID) [PMID 15226434]; RPL5 (BioGRID) [PMID 15226434]; RPN1 (BioGRID) [PMID 15226434]; RPS13 (BioGRID) [PMID 15226434]; RPS2 (BioGRID) [PMID 15226434]; RPS20 (BioGRID) [PMID 15226434]; RPS3 (BioGRID) [PMID 15226434]; RRP1 (BioGRID) [PMID 15226434]; RRP15 (IntAct) [PMID 16554755]; SEC63 (IntAct) [PMID 19536198]; SSA1 (IntAct/BioGRID) [PMID 16429126, 19536198]; SSA2 (IntAct) [PMID 19536198]; TYW1 (IntAct) [PMID 16429126]; URB2 (IntAct/BioGRID) [PMID 15226434, 16429126, 17145778, 25877921].
URB1 is in a complex with URB2 (IntAct) [PMID 14681455].